# kinesin binding (GO:0019894)

Organism: Caenorhabditis elegans
Source: WormEnrichr library Coexpression Predicted GO Molecular Function 2018
Set type: genes predicted for the term from their co-expression with genes already linked to it

Genes (200):
abts-3, acr-12, acr-2, aex-3, amt-3, ark-1, arrd-17, atgp-1, avr-14, B0198.3, ben-1, cal-4, camt-1, cca-1, ccb-1, cdk-14, cdkl-1, ceh-17, ceh-48, cest-19, cfi-1, cha-1, che-3, che-7, cho-1,
ckk-1, ckr-2, clip-1, cmk-1, cpna-5, daf-19, daf-3, daf-37, dep-1, dgk-1, dkf-2, dop-1, dop-2, dop-3, dop-5, dop-6, dyn-1, eat-4, egl-19, egl-2, egl-21, egl-27, egl-30, egl-36, exc-7,
exp-2, F10E7.9, F21D12.3, F47G4.4, flp-1, gar-1, gar-2, gar-3, gbb-1, gbb-2, glb-6, glc-3, glr-1, glr-3, glr-5, gnrr-4, gpa-3, gpa-7, gpcp-1, H10E21.5, hda-4, hif-1, hst-3.2, ida-1, inx-1,
jkk-1, jmjd-3.1, jnk-1, kcnl-1, kcnl-3, kin-29, klp-13, klp-4, klu-1, kvs-2, kvs-3, ldb-1, lgc-38, lgc-39, lgc-4, lgc-46, lgc-56, lgc-58, lim-4, lin-14, lron-14, M03C11.1, madd-2, magi-1, mapk-15,
marc-5, mec-1, mec-2, mec-4, mec-7, mgl-2, mgl-3, ncx-4, nmr-1, npr-16, npr-18, npr-24, npr-3, nsf-1, pac-1, pag-3, pde-1, pde-4, pde-5, pdfr-1, pef-1, pitp-1, pkc-1, plc-1, ptb-1,
ptp-3, rab-3, rgs-1, rhgf-2, ric-19, rpm-1, rrc-1, rund-1, sad-1, sbt-1, scd-2, seb-3, sem-4, ser-2, ser-3, shk-1, shl-1, shw-1, slo-1, slo-2, sma-9, snt-1, snt-3, snt-4, sta-1,
stn-1, sulp-1, syd-1, syd-9, syg-2, T04C9.1, tag-180, tax-6, tba-5, tbc-16, tbc-18, tbc-8, tmc-1, tom-1, tpa-1, trk-1, trp-1, trp-2, twk-17, twk-39, twk-43, tyra-3, ubc-17, ubc-21, unc-10,
unc-103, unc-104, unc-13, unc-14, unc-16, unc-18, unc-2, unc-25, unc-3, unc-31, unc-36, unc-43, unc-47, unc-53, unc-7, unc-73, unc-77, unc-8, unc-80, unc-86, unc-9, vab-1, Y67D8C.9, zfh-2, zfp-1
